# pyruvate decarboxylation to acetyl CoA

Organism: Homo sapiens
Source: HumanCyc, ConsensusPathDB

Genes (5):
PDHB DLD PDHA2 PDHA1 DLAT
